iModulon: BtsR iModulon
Species: Escherichia coli K-12 MG1655
Database: iModulonDB, dataset precise815
Regulator: BtsR
Category: Carbon Metabolism
Overlap with the known regulon: precision 25%, recall 100%
Method: independent component analysis of an RNA expression compendium
Expression variance explained: 0.30%

Member genes:
- aceF (b0115): pyruvate dehydrogenase, E2 subunit [Nucleotide transport and metabolism]
- yjiA (b4352): P-loop guanosine triphosphatase [Function unknown]
- yjiX (b4353): conserved protein YjiX [Function unknown]
- btsT (b4354): pyruvate:H(+) symporter [Signal transduction mechanisms]
